Organism: Drosophila melanogaster
Source: Gene Ontology annotations
Aspect: molecular function
Evidence codes: IBA biological aspect of ancestor; IDA direct assay; IGI genetic interaction; IMP mutant phenotype; ISS sequence or structural similarity; TAS traceable author statement

Genes annotated directly (10):
- CG12517 (uncharacterized protein): enables, ISS PMID:22355724
- CG14069 (uncharacterized protein): enables, ISS PMID:22355724
- Diedel (diedel): enables, IMP PMID:26739560; IMP PMID:30036358
- Gbp1 (Growth-blocking peptide 1): enables, IMP PMID:22355724
- Gbp2 (Growth-blocking peptide 2): enables, ISS PMID:22355724
- Gbp3 (Growth-blocking peptide 3): enables, ISS PMID:22355724
- spz (spatzle): enables, TAS PMID:12888789
- upd1 (unpaired 1): enables, IGI with dome PMID:16277982; IDA PMID:21262354
- upd2 (unpaired 2): enables, IGI with dome PMID:16277982; IDA PMID:21262354; IDA (has input dome; part of cell surface receptor signaling pathway via JAK-STAT) PMID:32917740
- upd3 (unpaired 3): enables, IDA PMID:21262354; IDA PMID:23707937

Genes annotated directly: enables, IBA (15):
myo, Wnt10, gbb, scw, Actbeta, egr, mav, Wnt6, daw, Wnt4, wg, dpp, wntD, Wnt5, Wnt2

Further genes annotated to more specific terms (1):
- orion (orion)

GO term: cytokine activity
The activity of a soluble extracellular gene product that interacts with a receptor to effect a change in the activity of the receptor to control the survival, growth, differentiation and effector function of tissues and cells.
Identifier: GO:0005125
Parent terms: is a receptor ligand activity
Child terms with annotated genes: chemokine activity (1)
